Organism: Drosophila melanogaster
Source: Gene Ontology annotations
Aspect: cellular component
Evidence codes: IEA electronic annotation; ISS sequence or structural similarity

Genes annotated directly (1):
- snRNA:U4atac: part of, IEA; ISS PMID:10908584

GO term: U4atac snRNP
A ribonucleoprotein complex that contains small nuclear RNA U4atac, a heptameric ring of Sm proteins, as well as several proteins that are unique to the U4atac snRNP, most of which remain associated with the U4atac snRNA both while the U4atac snRNP is free or assembled into the U4atac/U6atac complex or into a series of spliceosomal complexes.
Identifier: GO:0005690
Synonyms: snRNP U4atac
Parent terms: is a spliceosomal snRNP complex
